# Qc, Root

Organism: Arabidopsis thaliana
Source: singleCellBase
Tissue: Root

Markers, PMID 30913408 (9):
- AGL42 (AGAMOUS-like 42)
- AT3G18900 (ternary complex factor MIP1 leucine-zipper protein)
- BBM (Integrase-type DNA-binding superfamily protein)
- DUF9 (agenet domain protein (DOMAIN OF UNKNOWN FUNCTION 724 9))
- PAN (bZIP transcription factor family protein)
- RGF8 (root meristem growth factor)
- SOT17 (sulfotransferase 17)
- TEL1 (terminal EAR1-like 1)
- UGT78D1 (UDP-glucosyl transferase 78D1)

Papers: Spatiotemporal Developmental Trajectories in the Arabidopsis Root Revealed Using High-Throughput Single-Cell RNA Sequencing
